Regulator (lncRNA or gene): PSMA3-AS1 (PSMA3 antisense RNA 1)
Species: Homo sapiens
Database: LncTarD

Positively regulated targets (3):
- EZH2 (enhancer of zeste 2 polycomb repressive complex 2 subunit): Esophageal cancer, ceRNA(miR-101), cell proliferation(+);cell invasion(+);cell migration(+); PMID 32005028
- CD274 (CD274 molecule): Non-small cell lung cancer, ceRNA(miR-17-5p), cancer progression(+);cell proliferation(+);cell migration(+);cell invasion(+); PMID 34610219
- RAB22A (RAB22A, member RAS oncogene family): Malignant glioma, ceRNA(miR-302a-3p), cell proliferation(+);cell migration(+);cell invasion(+); PMID 32894281
